microRNA set: mannosyltransferase activity (GO:0000030)
Species: Homo sapiens
Database: miEAA, GO Annotations indirect mature

microRNAs (398):
hsa-let-7a-5p, hsa-let-7b-5p, hsa-let-7c-5p, hsa-let-7d-5p, hsa-let-7e-5p, hsa-let-7f-5p, hsa-let-7g-5p, hsa-let-7i-5p, hsa-miR-1-3p, hsa-miR-1-5p, hsa-miR-100-5p, hsa-miR-101-3p, hsa-miR-122-5p, hsa-miR-1227-5p, hsa-miR-1233-5p, hsa-miR-1236-3p, hsa-miR-1238-3p, hsa-miR-124-3p, hsa-miR-1250-3p, hsa-miR-1252-3p, hsa-miR-1253, hsa-miR-125b-2-3p, hsa-miR-1264, hsa-miR-1266-5p, hsa-miR-1267,
hsa-miR-1272, hsa-miR-1273h-5p, hsa-miR-128-1-5p, hsa-miR-128-2-5p, hsa-miR-128-3p, hsa-miR-1283, hsa-miR-1284, hsa-miR-1285-3p, hsa-miR-1289, hsa-miR-129-5p, hsa-miR-1295b-3p, hsa-miR-1297, hsa-miR-1298-3p, hsa-miR-1299, hsa-miR-1304-3p, hsa-miR-1305, hsa-miR-1306-5p, hsa-miR-130a-3p, hsa-miR-130a-5p, hsa-miR-130b-3p, hsa-miR-1322, hsa-miR-1343-3p, hsa-miR-136-5p, hsa-miR-138-2-3p, hsa-miR-141-3p,
hsa-miR-142-3p, hsa-miR-143-5p, hsa-miR-144-3p, hsa-miR-1468-3p, hsa-miR-146b-5p, hsa-miR-1470, hsa-miR-149-3p, hsa-miR-149-5p, hsa-miR-150-5p, hsa-miR-155-5p, hsa-miR-15a-3p, hsa-miR-16-1-3p, hsa-miR-16-5p, hsa-miR-17-5p, hsa-miR-186-3p, hsa-miR-188-5p, hsa-miR-18a-3p, hsa-miR-190a-3p, hsa-miR-190a-5p, hsa-miR-190b-5p, hsa-miR-191-3p, hsa-miR-1913, hsa-miR-192-3p, hsa-miR-192-5p, hsa-miR-193b-3p,
hsa-miR-197-3p, hsa-miR-19a-3p, hsa-miR-19b-3p, hsa-miR-200a-3p, hsa-miR-202-3p, hsa-miR-204-5p, hsa-miR-20a-5p, hsa-miR-211-5p, hsa-miR-2113, hsa-miR-212-5p, hsa-miR-215-5p, hsa-miR-216a-3p, hsa-miR-216a-5p, hsa-miR-219b-3p, hsa-miR-223-5p, hsa-miR-224-5p, hsa-miR-2276-5p, hsa-miR-23a-3p, hsa-miR-23b-3p, hsa-miR-23c, hsa-miR-24-3p, hsa-miR-26a-5p, hsa-miR-26b-5p, hsa-miR-27a-3p, hsa-miR-27b-3p,
hsa-miR-296-5p, hsa-miR-297, hsa-miR-29a-3p, hsa-miR-29b-3p, hsa-miR-29c-3p, hsa-miR-301a-3p, hsa-miR-301b-3p, hsa-miR-3064-3p, hsa-miR-3074-3p, hsa-miR-30a-5p, hsa-miR-30b-3p, hsa-miR-30b-5p, hsa-miR-30c-1-3p, hsa-miR-30c-2-3p, hsa-miR-30c-5p, hsa-miR-30d-5p, hsa-miR-30e-5p, hsa-miR-3121-3p, hsa-miR-3126-3p, hsa-miR-3135b, hsa-miR-3136-3p, hsa-miR-3157-5p, hsa-miR-3159, hsa-miR-3167, hsa-miR-3183,
hsa-miR-3187-3p, hsa-miR-3187-5p, hsa-miR-3190-3p, hsa-miR-3194-3p, hsa-miR-3198, hsa-miR-3199, hsa-miR-3202, hsa-miR-320a-3p, hsa-miR-324-3p, hsa-miR-331-5p, hsa-miR-335-3p, hsa-miR-335-5p, hsa-miR-361-3p, hsa-miR-3613-3p, hsa-miR-3620-3p, hsa-miR-3652, hsa-miR-365a-5p, hsa-miR-365b-5p, hsa-miR-3662, hsa-miR-3663-3p, hsa-miR-3664-3p, hsa-miR-3666, hsa-miR-3668, hsa-miR-367-5p, hsa-miR-3675-3p,
hsa-miR-3679-3p, hsa-miR-3681-3p, hsa-miR-3689a-3p, hsa-miR-3689b-3p, hsa-miR-3689c, hsa-miR-369-3p, hsa-miR-374a-5p, hsa-miR-374b-5p, hsa-miR-374c-5p, hsa-miR-375-3p, hsa-miR-376a-3p, hsa-miR-376b-3p, hsa-miR-378a-3p, hsa-miR-378b, hsa-miR-378c, hsa-miR-378d, hsa-miR-378e, hsa-miR-378f, hsa-miR-378h, hsa-miR-378i, hsa-miR-3910, hsa-miR-3929, hsa-miR-3944-5p, hsa-miR-422a, hsa-miR-424-3p,
hsa-miR-4251, hsa-miR-4258, hsa-miR-4294, hsa-miR-4295, hsa-miR-4304, hsa-miR-4309, hsa-miR-431-5p, hsa-miR-4314, hsa-miR-4329, hsa-miR-4421, hsa-miR-4423-5p, hsa-miR-4430, hsa-miR-4434, hsa-miR-4435, hsa-miR-4436a, hsa-miR-4438, hsa-miR-4453, hsa-miR-4458, hsa-miR-4465, hsa-miR-4469, hsa-miR-4470, hsa-miR-4478, hsa-miR-4480, hsa-miR-4482-3p, hsa-miR-4500,
hsa-miR-4516, hsa-miR-4518, hsa-miR-4520-3p, hsa-miR-4531, hsa-miR-4533, hsa-miR-4538, hsa-miR-454-3p, hsa-miR-4638-3p, hsa-miR-4661-3p, hsa-miR-4662a-5p, hsa-miR-4666a-3p, hsa-miR-4667-3p, hsa-miR-4667-5p, hsa-miR-4678, hsa-miR-4684-5p, hsa-miR-4691-3p, hsa-miR-4691-5p, hsa-miR-4700-5p, hsa-miR-4701-5p, hsa-miR-4707-3p, hsa-miR-4715-3p, hsa-miR-4716-5p, hsa-miR-4717-3p, hsa-miR-4717-5p, hsa-miR-4723-3p,
hsa-miR-4728-5p, hsa-miR-4732-5p, hsa-miR-4740-3p, hsa-miR-4755-3p, hsa-miR-4755-5p, hsa-miR-4757-5p, hsa-miR-4758-3p, hsa-miR-4772-3p, hsa-miR-4775, hsa-miR-4776-3p, hsa-miR-4781-3p, hsa-miR-4782-5p, hsa-miR-4795-3p, hsa-miR-4802-5p, hsa-miR-483-3p, hsa-miR-485-5p, hsa-miR-497-3p, hsa-miR-498-5p, hsa-miR-5000-3p, hsa-miR-5004-3p, hsa-miR-5006-3p, hsa-miR-5010-3p, hsa-miR-5011-5p, hsa-miR-504-3p, hsa-miR-5088-3p,
hsa-miR-5089-5p, hsa-miR-5094, hsa-miR-515-5p, hsa-miR-516b-5p, hsa-miR-5189-5p, hsa-miR-5190, hsa-miR-519a-3p, hsa-miR-519b-3p, hsa-miR-519c-3p, hsa-miR-519e-5p, hsa-miR-539-5p, hsa-miR-542-3p, hsa-miR-548aa, hsa-miR-548ac, hsa-miR-548ae-3p, hsa-miR-548ah-3p, hsa-miR-548aj-3p, hsa-miR-548aj-5p, hsa-miR-548am-3p, hsa-miR-548ap-3p, hsa-miR-548aq-3p, hsa-miR-548aw, hsa-miR-548bb-3p, hsa-miR-548c-3p, hsa-miR-548d-3p,
hsa-miR-548f-5p, hsa-miR-548g-5p, hsa-miR-548h-3p, hsa-miR-548j-3p, hsa-miR-548p, hsa-miR-548s, hsa-miR-548t-3p, hsa-miR-548x-3p, hsa-miR-548x-5p, hsa-miR-548z, hsa-miR-552-3p, hsa-miR-556-5p, hsa-miR-5585-3p, hsa-miR-561-3p, hsa-miR-567, hsa-miR-5680, hsa-miR-5691, hsa-miR-5692b, hsa-miR-5692c, hsa-miR-5693, hsa-miR-5695, hsa-miR-5697, hsa-miR-5698, hsa-miR-5699-3p, hsa-miR-5703,
hsa-miR-5704, hsa-miR-5706, hsa-miR-576-5p, hsa-miR-582-5p, hsa-miR-587, hsa-miR-588, hsa-miR-590-3p, hsa-miR-596, hsa-miR-599, hsa-miR-603, hsa-miR-607, hsa-miR-609, hsa-miR-612, hsa-miR-6134, hsa-miR-623, hsa-miR-627-3p, hsa-miR-630, hsa-miR-637, hsa-miR-642a-5p, hsa-miR-642b-5p, hsa-miR-6499-3p, hsa-miR-6501-5p, hsa-miR-6504-3p, hsa-miR-6512-5p, hsa-miR-6514-5p,
hsa-miR-6515-3p, hsa-miR-655-3p, hsa-miR-660-3p, hsa-miR-665, hsa-miR-670-3p, hsa-miR-6721-5p, hsa-miR-6734-3p, hsa-miR-6736-3p, hsa-miR-6742-3p, hsa-miR-6744-3p, hsa-miR-6748-3p, hsa-miR-6749-3p, hsa-miR-6752-3p, hsa-miR-6757-3p, hsa-miR-6761-5p, hsa-miR-6762-5p, hsa-miR-6769b-3p, hsa-miR-6770-5p, hsa-miR-6771-3p, hsa-miR-6773-3p, hsa-miR-6776-3p, hsa-miR-6778-3p, hsa-miR-6778-5p, hsa-miR-6779-5p, hsa-miR-6780a-5p,
hsa-miR-6783-3p, hsa-miR-6785-5p, hsa-miR-6787-3p, hsa-miR-6788-5p, hsa-miR-6789-3p, hsa-miR-6792-3p, hsa-miR-6799-5p, hsa-miR-6805-3p, hsa-miR-6826-3p, hsa-miR-6832-3p, hsa-miR-6832-5p, hsa-miR-6844, hsa-miR-6845-5p, hsa-miR-6852-5p, hsa-miR-6860, hsa-miR-6866-3p, hsa-miR-6867-5p, hsa-miR-6878-3p, hsa-miR-6883-5p, hsa-miR-6884-5p, hsa-miR-6890-3p, hsa-miR-6892-3p, hsa-miR-6894-5p, hsa-miR-7106-5p, hsa-miR-7151-3p,
hsa-miR-7155-3p, hsa-miR-7155-5p, hsa-miR-7160-5p, hsa-miR-7162-3p, hsa-miR-744-3p, hsa-miR-767-5p, hsa-miR-7849-3p, hsa-miR-7852-3p, hsa-miR-7854-3p, hsa-miR-8052, hsa-miR-8076, hsa-miR-8089, hsa-miR-8485, hsa-miR-874-5p, hsa-miR-876-5p, hsa-miR-887-5p, hsa-miR-890, hsa-miR-891a-3p, hsa-miR-9-5p, hsa-miR-924, hsa-miR-939-3p, hsa-miR-942-5p, hsa-miR-98-5p
